Transcription factor: DACH2 (dachshund family transcription factor 2)
Species: Homo sapiens
Database: ChEA3 tissue library, upper GI
Content: genes co-expressed with the factor in samples of this tissue

Co-expressed genes (300):
FFAR1 MTND4P30 OR8B1P TMA7 MMP23B RP11-446P9.1 SMIM45 PCDH18 HMGB1P24 NOP56P3 APH1B ANKRD31 RPL12P1 BBS12 ST8SIA4 SYT15 F2R CWC25 PARP4P2 RP11-566K19.8 PCDHB12 LEO1 CPXM1 ADAMTSL1 MFSD6L
ARX PLIN1 RPL13A NELL1 HSD17B14 RARRES2 AC007906.1 PLAG1 ZNF879 RPL41 CTD-2666L21.3 RPL15 CNTN5 HNRNPA3P9 MN1 LOXL3 MFAP4 RPL34 CDH11 MS4A15 TWSG1 PDE8B NCKAP5 TSPAN4 PRR16
RPL12P2 RPL13AP3 RPL31 MAGEH1 NTF3 NR2F1 ROBO2 PABPC4L BMP4 COL14A1 RP11-844P9.2 KCNT2 RPL5 ISL1 SLC5A2 C1orf105 ANKMY2 TNC BAZ2B NANOGNBP3 AMOT TTR TCF21 HSD17B7 PROM1
TBP MBD5 GPR160 RP11-211A18.1 FOLH1B TMEM135 RPL10 AC068533.7 ZNF184 RPS23 BP-2168N6.3 WDR41 FZD2 RP11-12M9.3 ZNF554 RPL30 ARHGEF39 PTN CEP57 CHSY1 IARS2P1 TSEN15P1 RP11-57C13.5 RFX6 TIMM8AP1
RPL11 RP11-366M4.15 AP4B1 BTF3 NSA2 RNF8 HINT1P1 LTBP4 RP11-170N16.1 HELT CLEC11A OCIAD1 CLUHP4 RP11-603J24.7 RP3-520B18.1 UCN3 FARS2 SPON2 COL21A1 PARP16 TMIGD1 HOXA6 SIPA1L2 SLC38A8 HESX1
STK26 TMEM176B RPL21P66 SGCE RP11-686D22.7 RPS16 C12orf42 RPS27 TMTC2 CCL19 MTND4LP5 FDXACB1 RPL23AP89 CTA-242H14.1 RPS20P5 FMNL3 ST13P18 KNOP1 HNRNPA1P76 GPC6 TMEM150C HNRNPDL RPL12P25 JTBP1 KANK4
AC019129.1 SIGLEC15 NHS MAP3K15 RP11-3K24.1 NKAPL RPS15A ACSL1 DEPP1 WDR89 SLITRK6 PKN2 NDUFAB1 PEG10 EXTL2 ADAM28 PRKRIP1 RPS12 RP11-438J1.1 NR2F2 FST KYAT1 RP11-804M7.1 ZNF114 COL16A1
CLDN11 MBD4 NAPEPLD PHF1 APELA RP11-69M1.4 BOLL RPL24 SNAI2 CCDC68 AC006548.19 KCNMB2 HELLS FOXF1 SPACA7 LANCL2 CLK4 HCN1 RPL37A RP11-1070A24.1 NPW RPL7 PHKA2 RNF7 ST6GALNAC3
RPL26 YY2 EGFEM1P CCNJL CSAD HEPACAM2 NDUFA6 RPLP2 HMGCLL1 AL132640.1 CPQ TATDN1 ABCC11 TMEM119 CD81 IGFBPL1 RAB39A CD248 RPL27A NSUN6 RPS29 MOB3B NAF1 ARMC2 RP11-21G15.1
ZNF574 COL13A1 CTH RPL9P8 DDX41 VPS35L MSC ARHGAP15 MRPS18C PXDN CLCN3P1 MAPK7 DDT SPRN EXOG SEC62 ZEB2 RP11-161H23.8 NID1 NKX2-2 NPC1L1 ATG14 CD3G SMARCA2 SLC35F3
GRIN3B PYHIN1 RPS20 BEND5 DACH1 ZNF286A GTF2E2 AC136289.1 UPF3AP2 NKAIN4 COL9A1 GPS2 DDR2 SERPINE2 LETMD1 RP1-223H12.5 TRAPPC6A PLD3 SPRY2 TMEM116 EEA1 CCDC88A RPS27P27 FASTKD1 KRT10-AS1
YWHAQP5 DENND4A CCDC24 RPL22 TBK1 LY6G5C A1CF TMEM175 INSM1 OAF RP11-50D9.1 NFATC4 CTD-2515H24.1 PGM5P2 EFCAB7 UPF3A PIBF1 GSTT1 RPL10P5 EML5 TCEAL9 LPAR6 RPL6 CTA-253N17.1 FGFR1
